Gene set: Human betaherpesvirus 7 nuclear egress lamina protein (gene: U37)
Species: Homo sapiens
Database: Enrichr library Virus-Host PPI P-HIPSTer 2020
Set type: human proteins that interact, or are predicted to interact, with a virus or viral protein
Resource: http://phipster.org/

Genes (17):
B2M, BAG3, ELAVL1, GRB2, PFAS, SFN, SRC, STAT1, STAT3, TERF1, TERF2, YWHAB, YWHAE, YWHAG, YWHAH, YWHAQ, YWHAZ
